microRNA set: optic vesicle morphogenesis (GO:0003404)
Species: Mus musculus
Database: miEAA, GO Annotations indirect mature

microRNAs (1):
mmu-miR-3109-3p
